Transcriptional regulation by the AP-2 (TFAP2) family of transcription factors
Rattus norvegicus, Reactome, Enrichment Map gene sets

Identifier: R-RNO-8864260.1
Note: members projected from human orthologs

Genes (23):
- Tfap2b (transcription factor AP-2 beta)
- Atad2 (ATPase family, AAA domain containing 2)
- Tfap2c (transcription factor AP-2 gamma)
- Yeats4 (YEATS domain containing 4)
- Wwox (WW domain-containing oxidoreductase)
- Cited4 (Cbp/p300 interacting transactivator with ED-rich tail 4)
- Ube2i (ubiquitin-conjugating enzyme E2I)
- Tfap2e (transcription factor AP-2 epsilon)
- Dek (DEK proto-oncogene)
- Myc (MYC proto-oncogene, bHLH transcription factor)
- Ep300 (EP300 lysine acetyltransferase)
- Cga (glycoprotein hormones, alpha polypeptide)
- Crebbp (CREB binding lysine acetyltransferase)
- Esr1 (estrogen receptor 1)
- Kdm5b (lysine demethylase 5B)
- Cited1 (Cbp/p300 interacting transactivator with ED-rich tail 1)
- Kctd1 (potassium channel tetramerization domain containing 1)
- Sumo1 (small ubiquitin-like modifier 1)
- Npm1 (nucleophosmin 1)
- Lhb (luteinizing hormone subunit beta)
- Tfap2a (transcription factor AP-2 alpha)
- Cited2 (Cbp/p300 interacting transactivator with ED-rich tail 2)
- Tfap2d (transcription factor AP-2 delta)
